XRN2 (5'-3' exoribonuclease 2)
Homo sapiens, GTRD 20.06

Method: at least one ChIP-seq meta-cluster of the factor in the promoter, -1000 to +100 bp from the transcription start site

Bound genes (3381):
ENSG00000256950 ERC1 HOXA4 CWC25 GAD1 KEAP1 THRB TUBD1 NDUFAF4 RPL34-DT SUDS3 ENSG00000242073 ENSG00000248925 ENSG00000171570 GFRA3 LZIC CEP170 RPS17 TSR2 ID1 MBTPS2 DHDDS LARP7 AL365436.2 RBMX
ZBED5 NFXL1 HMGB1 TGDS ZNF8-ERVK3-1 CEP57 ERICH1 MAPKAPK5-AS1 MAT2B ZBED11 TSLIG3B POLR1H AC245052.1 RARG IFT38 PNPO DDX49 C7orf57 RPL17-C18orf32 HNRNPUL1 ENSG00000111850 DNAH14 RPL3 PRKDC CNOT7
TDRD3 LDLR KIF18B ACTN1-DT CCT8 CHP1 CSPG4 SNORD54 PET100 TMEM60 RPL24 SLC16A9 NDC80 TUFM SH3BGR ZNF558 DMAC2L FAM174A-DT ATE1 ZNF564 EIF4E2 CST3 CAMTA1 ENSG00000279140 ARID4A
SRCAP-AS1 METTL15 P4HB CDK11A ENSG00000181222 MPLKIP RGS5 KIFC1 MRPL10 SRSF3 UNC45A ENSG00000271040 AC020910.5 ENSG00000272556 SMIM2-AS1 LRP12 ZNF584 CBLN3 TRIM23 HS2ST1 CCNL1 SH3GL1 TCTA NXN KRT19
NUP155 COX15 GEMIN5 RRM2 PPCDC ACTR2 ADPGK MTCO3P12 ADAT1 MARS1 RNVU1-2A ENSG00000236514 SLC38A2 BUB1 GNL3 ZNF841 ASCC2 TRCR1 ENSG00000228274 ERCC6L PLK3 SNRPA C12orf57 COQ8A ENSG00000260101
PDIA5 NPRL3 ENSG00000267334 COQ4 AAR2 MYL6B-AS1 GPR108 FRA10AC1 METTL13 EEF1E1 COPS7B PLPBP SIL1 TRIM52 IQCK PTPN23 ENSG00000264772 TLX3 GTF2IP12 EMG1-1 CCDC159 ZFYVE21 TAMM41 LOC105372703 RMDN3
NCEH1 SEC24C MORC3 HOMEZ ENSG00000275386 CSTPP1 SAP18 BMAL1 ENSG00000246982 RPA2 THEM4 RAB5C ENSG00000215158 TRIAP1 POLH KARS1 UTP6 TLE6 CD68 MDM4 ENSG00000170919 DMTF1 NDUFAF3 H2AL3 ENSG00000268400
CHD6 ZNF689 MRPL46 LSM14A CFAP418 NOP14 RAD52 PARP2 CFAP298-TCP10L EP300 ENSG00000232022 TM9SF2 RNVU1-21 PIN4 ENSG00000216775 PTEN RNU7-1 AP003174.1 PRKAB1 PSMD9 U2SURP ZSCAN20 MPV17L2 ZSCAN16-AS1 ENSG00000256943
ZNF26 COL1A1 WDR24 IFT56 ENSG00000236200 AL049597.2 NSUN4 ACADS EFCAB5 ATP5F1E ENSG00000169084 GFM1 ZNF527 AIRIM NELFE MVK EGLN2 ARFGEF2 TUBB2B BRD8 EPS15-AS1 VIM USE1 HTR7P1 SCAPER
POLR2C COPS8 ENSG00000261242 TBC1D5 LOC101929408 DOLPP1 BRWD1 POLE3 DICER1 STXBP5-AS1 SLC25A45 BDP1 NCAM1 PRRC2C ALG10B MTERF4 GPHRA SMIM12 TRAF7 PTPRG AARS2 OTULINL LYPD5 R3HDM2 RPL5
WDR90 ARRDC4 SCAND1 RNU6-360P RIF1 PSMA1 USP48 FRG1HP MRPL24 EIF2S2 CCNA2 WDR3 VGLL4 TAF11 NCBP2-AS1 H2BC12 FZR1 MSH2 RTRAF CRAT MED11 ISG20L2 STX6 NDUFB2 ENSG00000249421
CDH24 RGMB-AS1 SNORD59A SRSF7 HLA-DPA1 TMEM170A UBE2N USP36 KATNA1 UBN2 AC091271.1 PIAS1 ZWINT RNF150 PRPF31 RAB37 ETV5 AL353708.3 PEX3 GNG12-AS1 TFIP11 TLE3 ZNF875 NOL10 TNFRSF10D
ELK4 SYT7 EIF3L DDOST HNRNPH2 MIR7-3HG ENSG00000263884 HNRNPF E2F8 ZNF408 ENSG00000224358 KYAT1 ENSG00000100101 ENSG00000234494 RGMB TMEM259 MOV10 CFAP298 COQ3 CNOT9 CRYZL1 ENSG00000272888 CREB3L2 CANX H4C2
ULBP3 CEP295 KLHDC4 PPP2R5C MAGT1 C1D AC010319.3 PEX12 HSPA5-DT LARS1 LLPH PHKA2 GATAD2B MRPS11 BICRAL AL162464.1 ZBTB45 ZNF774 IRAK1BP1 ENSG00000274605 DISC1 TUFT1 GAS5 TRNAU1AP PCNX4-DT
HNRNPA2B1 ASAH2B ENSG00000180071 SUZ12 ZNF143 CCDC169 UQCC1 UBE2D4 RFX1 ENSG00000237436 TRMU CRTC3-AS1 METAP1 AMPD3 DRC8 HSCB VPS25 SIM1 AURKB ENSG00000254929 ETV4 ITFG2 INO80B MARK4 VTRNA1-2
RNU6-920P SNRPE TAB1 ENSG00000271991 LRP3 DDX21 PRPF40A ALKBH3 DBP ANKRD11 FGF5 RIPK4 SVOP CTNNBL1 PPM1H TAF8 TOX4 MOB4 USP9X DPYSL2 RRM1 STK40 RPS9 DCP2 MAF1
ATF7-NPFF KBTBD3 RPSAP31 MMAB HIST1H3B RCC1 NR1H2 ENSG00000248275 ZNF345 FRMD5 AL391069.3 ENSG00000230866 JUP RGS16 TRIM33 ENSG00000213297 OSCP1 EFHC1 ENSG00000140650 RBM18 ZNF229 RUSF1-DT MRPL39 RPS27 BCL9
RIT1 MIR6508 CLK4 SLC18B1 ZZZ3 MNT CAP1 PPP1R12C SELENOF C8orf82 SOCS4 TPH2 MAN2C1 PTRH1 DHTKD1 THAP7-AS1 ACTG1P25 MRPL42 DYNLRB1 GNAI3 EIF4G1 ENSG00000203441 AC135178.4 SKP1 SF3A3
ENSG00000241098 ENSG00000278144 NRDC AUNIP SAMD4B PIGO TRIP10 FOXK2 FERRY3 HPS4 NOSIP RNU6-1039P ZMPSTE24 ENSG00000255471 DDX46 ENSG00000265342 ENSG00000249069 EML2 KIFBP FAM149B1 KSR1 ORC4 PTPA TAF12 SYNPO2
NR1H3 PLK2 ATR ANKRD13A SUPT5H RBM23 WLS AC068205.2 ENSG00000269859 MIR1915 KLC4 ENSG00000272911 SNORD12C ST8SIA4 DNAJC19 USP45 PDCD2L NDUFA9 CYB5D2 SNORA16A MIR3613 ENSG00000260806 PBRM1 TRIM45 SMAD6
SLC25A25 ZFHX4 KPNA5 TINF2 SRSF6 THAP9 SPRYD3 MTBP NR2F6 ARHGEF12 TMCO1 RNF34 TRIB1 SREBF1 SLC25A28 RAD54B STUM DYNLT2 FERMT2 MYL6 STX18 TSFM AKIRIN1 AC142472.1 ID3
ENSG00000260498 ENSG00000224032 ZNF540 SUPT4H1 EXOSC3 RBFOX2 PTGES3 ENSG00000257433 EGLN3 PSMG1 ENSG00000256377 EIF4A1 NOL12 RAB5B LOC105372480 CALM1 ENSG00000275198 KLHDC9 RNVU1-1 GUSBP1 ENSG00000180385 OXCT1 DTL ENSG00000279753 IPPK
UBE2Q1 KIAA0319 TAF5 AC124067.4 SDCBP2-AS1 GARNL3 RAMAC DMTF1-AS1 ENSG00000261459 RPL17 PIGO-AS1 ENSG00000274760 TXLNB ZFAND3-DT AC010327.5 KRT8 AC008735.2 CEP89 COG3 MIR5695 EVI5L SNORD48 TIGD1 ENSG00000120709 ZNF691
RCC2 LOC124903031 TTC28-AS1 HBS1L NCDN AC011498.1 CCT2 TVP23C-CDRT4 EXD1 EIF3H MTRFR MAGOH RPL38 MTTP ULK4 PELP1 NUMBL DHRS7B PARL ENSG00000280129 CNTNAP2 HEMK2 SOD1 CCT6A EFCAB7
ENSG00000244627 C1orf52 SIKE1 TUBA1B ZKSCAN2 SNRPF ENPP3 ADAT2 PFKM UBC NUDT17 ID2-AS1 USP30 THRAP3 EIF3E SUPT3H IPO11 LINC01409 ZBTB1 GCNT2 LMNB1 GADD45B MIR3913-1 RWDD2B KLHDC10
BCRP2 SMG5 ENSG00000258957 PCNP HSPB6 VPS37A EFNA5 ZNF571 STX16 DNAJB12 LOC107985532 TMEM50B COIL GTF3C4 ZKSCAN4 LTA4H Z99774.1 TM2D3 BCAS2 AL356488.2 POLR3G GPN2 DR1 CLTC SPAG8
JAKMIP2 GLS MIR320A GTPBP3 BMP2K METTL4 YJU2 STAM2 ZNF165 RPL36 HMGCR DCTN6-DT MED13 ENSG00000274430 SF3B3 RAB2B ARID1A ITGB1BP2 DIMT1 VWA7 HMGN1 CD2BP2 GTF2H3 JOSD2 PABPC1L
DALRD3 UBE3B FAM222B ENSG00000273654 GNAL GLUL TAS1R1 MT-ND4 CDKN2C RPL39 RORA-AS1 PCNX4 MRPS18C HSPA8 INTS10 ENOX2 ENSG00000279259 AC145285.3 RBL1 HACL1 PABPN1 CALM3 TMEM198 SELENOH CFAP52
SOBP TMEM198B MMUT NRP1 SRSF2 IMPDH2 ORC5 RRAGA LAMA4 LINC02453 GPHRB S100PBP CLCN3 HOXA5 GPC5-AS1 NDUFA5 BRMS1 SKAP1 BRD2 RPL9 LCA5L RPL32P27 STX8 MIR4522 HMGXB3
LINC00853 TMEM160 ENSG00000258311 RBM39 SREK1IP1 TMEM263 PHTF1 TTC16 ANAPC2 NAA25 C6orf141 AASDHPPT INO80C ALKBH7 ELAVL2 ANAPC5 IFRD1 IGF2BP3 TMEM63B MIR5087 SELENOW TPGS1 EIF5B H4C4 KRABD2
RNU2-63P LINC01411 ILK SMOC1 ENSG00000277511 PARP6 PROSER1 ITGA7 SUGCT MNAT1 WWOX HJV SNCAIP-AS3 SNORA24 TIMM17A FBXO24 GLOD4 GTPBP1 MBD6 ZNF185 SLC1A5 AL358933.1 CFDP1 RGL2 ZNF226
AL161937.1 SH2B1 ALG8 PFKFB3 KCTD21 RPS24 RNU6ATAC34P GEMIN7 MT-ND5 ZNF181 CDC42 SPRED3 AL645608.2 TENT5C-DT H4C1 BCL2L13 TBC1D10B ATF3 DKK1 CREBL2 PAPOLA UTP14A SP2 SDE2 PYGB
EPB41 KDM1A DPP9 SFR1 ASCC1 AC092944.1 CSNK1G3 KIF20B NUP50 ESYT1 ATF7IP2 POFUT3 PRRT2 GSTCD TOMM40 THAP10 VAMP1 GMFB ENSG00000261067 MATR3 GPBP1 AC093503.1 ELK1 ZNF414 RPL10A
AL627171.1 CFAP54 BOLA1 CACNG6 CCDC192 BABAM1 ZNF276 H2AZ2 TANGO2 SEPTIN7P13 PNRC1-DT UTP15 SMAD7 TMEM217 ARID5B BET1 FTL TRDMT1 ITGB1 UBA1 DDIT4 MIR9-1HG RPS6KB1 PRR7 ATAT1
NUP54 FDX2 CBX3 HOXA-AS3 MRS2 DSTYK MRPS31P5 LRRC8A HSPA1B GOLPH3 LYSMD1 EFCAB14 WDR55 TLCD1 ZNF8 DLG4 SUSD4 DMXL1 DDX19A SLBP PPP1R15B PHB2 KIF2C PDXK MRPL13
DDX27 KAT2B RNF115 STYX DUSP14 H2BC21 CTH AL137802.2 ZNF174 LINS1 CRAMP1 AIFM1 H1-10 KHSRP C5orf34 THBS3-AS1 ZNF747 TNS2 AL645939.4 SUB1 TBK1 TBC1D2 BRIP1 TMX4 ATXN2L
SETD5 TUBB4B HSPA6 CDC16 ENSG00000232098 ELOB CLEC16A LRSAM1 MPI LOC100507250 ZUP1 PCDH9 VPS29 AC022509.4 DERL3 ENSG00000064489 BLM TMEM94 FIS1 MIR2113HG SLC38A6 WDR64 CDC14A XRCC3 BMF
ATP5F1A ARVCF AC008115.1 FASTKD5 FRS2 RAD9B ENSG00000260778 PSMB5 GPC6 THOC5 MAP3K13 STT3A NDUFC2 WDR59 PPIP5K2 LOC124902453 MSTO1 ARRDC2 AAAS MAP3K11 KRT13 AC004803.1 LINC01623 PRMT9 ENSG00000277108
RPS14 ZSCAN25 ARNT SBNO1 PRKACA EP400P1 ENSG00000267261 C22orf39 ACTR8 RTN4 SMC1A METTL2A CITED2 Z82244.2 SPATA6L PAIP1 PHTF2 ZGRF1 PCLAF POLR3K SAMD10 WEE1 MCM3AP ENSG00000245552 ZSWIM1
TFIP11-DT H2AC6 RPL6 USP8 TRMT61B CKAP2-DT NLK LAMTOR5-AS1 HCG15 BX284668.6 TARBP2 GTPBP8 ZNF397 RRAS CYB5R5 ATP6V0A1 NPHP4 PGAP3 AGA ZNF607 ZNF234 PALLD SNHG1 DST SGK1
SEMA6A TBCC MAGOH-DT TTI2 GLCCI1 URGCP NME1-NME2 MGAT1 ACOT8 STMND1 SLC4A1AP ZNF35 SNORD45C ENSG00000159216 ENSG00000223478 C12orf76 CCDC90B CREM THAP5 TM7SF3 TOR1AIP1 RPS6KA5 SNRPD3 AC023790.2 ZNF529
AL137060.3 KTI12 MAN2B1 PUS1 MRPS31 MRPS30-DT ZBTB37 KPNB1 ENSG00000263307 N4BP2L2 CYP4X1 ERCC1 BTK H2AC20 CASC9 IFI16 HMGCS1 DAZAP2 ZNF121 SSU72-AS1 PPT2 ENSG00000206145 NXF1 RPN2 EFNA1
ZNF892 TTC23L-AS1 PNKD ADARB1 UCHL5 ENSG00000260927 NVL ABHD2 LRRC49 CAB39L TCTN3 CETN3-AS1 ZNF805 PRKAB2 ENSG00000272679 AL033528.2 MRPS33 RNF5 CDADC1 GFI1B HAUS2 C11orf98 NFIB GABARAP SECISBP2L
ZNF10 FIRRM URM1 HBP1 CRYBB2P1 CNPY2 MTOR G3BP1 SERINC3 RAB2A XKR8 ENSG00000250519 G3BP2 TPI1P2 PSTK EOLA1-DT LOC100996437 BTBD7 MT-TL1 HOXA9 BOD1L1 GOLPH3L KNOP1 COX11 ENSG00000188002
ABCB10 ENSG00000196605 CIRBP POGLUT2 PPP4R3B-DT ENSG00000228791 DESI2 ATG7 SRSF11 PCNA HMGB2 GLS2 PSMB7 RNVU1-14 PAPSS2 RAB3A TENT4A CYP1B1 AL359915.1 DCAF15 CWF19L1 FAXDC2 SNORD55 RHOA UBE2W
ENSG00000256407 RAPGEF3 CCNE1 PBK MRM3 ENSG00000253552 RILP GRPEL1 TNPO1 ZZEF1 ENSG00000166848 RPL23 BBC3 KDM3A MIS18A BANP GALNT9 ARL4A ENSG00000257725 C6orf89 POLR2M DUS3L CASTOR3P RPS7 DGLUCY
MSH4 WDR25 AC010980.1 LARP1 RAF1 POGZ RPL34 H2AC15 PRPF38A ENSG00000267140 MBLAC2 EEF1A1 MRPL34 ABCB8 RSL1D1 UTP23 GRAMD2A CBFA2T2 VPS45 ZNF687-AS1 C17orf75 DBF4B TMBIM6 BTAF1 BRIX1
WDR44 C1orf53 SLC8A2 CKS2 NBPF25P ALDOC ENSG00000251537 TRIOBP ZDHHC16 ZNF280D LINC02609 SNAPC5 PUM1 SAP30BP AC012409.1 USP37 ALG13 MALAT1 ZNF280C BORCS8 EXOSC2 TOMM22 H4C8 CROCCP2 MTIF2
ZNF609 CHAF1A ENSG00000280194 DLAT RABGGTB SEPTIN7P2 ADORA1 PLK4 BTG2-DT COQ7-DT THUMPD3-AS1 AP3S2 GPI HAPSTR1 NDUFA11 PEX14 LMAN2 CNOT2 HSPE1-MOB4 CAP1P2 ALKBH1 FBXO22 ENSG00000279901 SNHG5 SLC26A11
UBB ERAL1 YTHDF3 DDX50 OS9 EBAG9 RNU2-17P RWDD1 RABGAP1L TMX1 AKT3 DRG2 ZNF335 NDUFAF1 PLOD1 KIAA1143 CCAR2 SLC25A14 RAD1 MAT2A TRIM32 EPN3 AC015795.1 AC103591.3 RAC3
EDC4 INTS14 USP15 NIM1K RNVU1-15 SMG9 AC016773.1 LRRC14 SMG8 RTTN PGM2L1 EIF5 IL5 HOMER1 ING3 ZNF8-DT SLIRP MVD NUP153 GARIN5A PRPF18 AC012313.7 ENSG00000257052 STARD3NL ELP5
AC008734.2 PRDM15 PAXBP1 SCFD1 RNF145 UBALD2 THAP9-AS1 TRIP6 RBSN DDX39B SLC3A2 NEURL2 ANK2 RPLP0 ENSG00000141979 BMS1 TMEM181 FOXRED1 AKR1D1 SUV39H2 EPRS1 ENSG00000278013 CTSA MARCHF10 AP1M1
H2AC12 STYXL1 IBTK NDUFA12 MGA NHLRC3 MCM7 Z98752.4 SUMF2 CENPA MRPL37 NDUFA2 KBTBD4 ZNF446 ZNF780B MYBL1 MMS19 PJA2 AC110769.2 GSK3B-DT DNAJB4 TBC1D22A LRRC47 ENSG00000280987 METTL16
NAV2-AS4 C6orf136 CSTF3 SKIC2 ENSG00000270761 SMARCD2 AC022364.1 MRPL44 UBAP1 RPTOR PMAIP1 HNRNPH3 WDR18 ALDH6A1 ZBTB4 CCDC106 TEX10 NUP62 CCT6B SRRM2 SLC46A1 DMAP1 SFSWAP CELF6 AC118553.1
AL590714.1 ZDHHC12 DCTN6 PPP1R15A HAMP ENSG00000253603 ENDOG ENSG00000226864 GLRX5 TXNDC15 SSBP1 ENSG00000245059 HIRIP3 ENSG00000240875 SSNA1 MSL2 ENSG00000261717 MVB12A SKP2 C9orf43 UBL7-DT PAX6 DNAH2 AC100791.2 ENSG00000247735
DYRK1A SETDB2 GSPT1 NOLC1 ZNF878 RPS20 VPS53 C5AR1 LRRC74B MTND5P11 BOD1 EHHADH NEMP1 RNVU1-22 TATDN3 CPSF4 ARB2A TRIP12 AC008443.4 SRA1 NUP42 CDC25C BTD ZNF76 C5orf22
ULBP1 AP001412.1 PHAF1 TARS2 YOD1 WTAP USP21 YWHAZ DLEU2 PTTG1 NPM3 DCAF12 MIR5188 MIR638 GLO1 SRRT ZMYM3 PPP4R3B CIDECP1 MMS22L ACTL6A RAD54L SOX2-OT ENSG00000203761 UBE2E1
ZFAND2B NSA2 UQCC2 SREBF2 SRM PGAP2 NIPAL3 CCT7 ENSG00000230832 UBXN6 DCLRE1B FOXJ3 ATP5F1B SREK1 OSBPL8 SOD2 ENSG00000166272 TMPOP2 ZNF821 KMT5A KLF6 TPRKB CBR1 RAB1B TBL1X
UBTD1 CHCHD2P1 RUMY1 RAB10 PKN2 RIMOC1 ADM FAHD1 BANF1 GPATCH3 DHX33 EIF1AD TIMM29 SNHG16 ENSG00000233396 TOM1L2 HP1BP3 GAS1 PCOLCE LIX1L USP14 DNAJC14 FNTA UBOX5 SNRPB
ZNF217 PAM ZNF622 TLCD3B MIR194-1 GFAP RBM27-POU4F3 RFC5 ITGB3BP ENSG00000269646 GSK3B SSR4P1 COA6-AS1 PNP DNM2 RPL37A-DT TSPYL1 RCHY1 HEXA MAP3K12 LOC100130612 ENSG00000255568 AC137630.3 THAP6 SP3
SLC7A6OS RTEL1 YBEY NUP93-DT AP4B1 DERL2 AP1G1 STAT1 ENSG00000116957 VIRMA ATG12 LOC645967 USP35 UBIAD1 MROH8 EPS8 FRYL RPPH1 SEC14L1 CUTC CHMP1B KCTD13 NEK9 SLC25A16 AC020978.4
RIOK2 GAL3ST4 TOR1A MAGOHB ZNF420 ENSG00000263934 ENSG00000224579 TADA1 SAXO3 ENSG00000273249 MBL1P STING1 AGPAT1 SLC25A19 MIATNB ENSG00000256825 ZC3HC1 NUSAP1 H2BC15 LRRC59 NUDT9 AASDH MT-TF ARL14EP C8orf33
ZNF524 GDNF VPS33A ENSG00000224086 MYL6B NDC1 CSF1 DPH3 RPGR BAZ1A PCM1 EHD3 DDX31 TFRC AL591845.1 AL138831.2 CT75 AC008897.2 SYCE2 YPEL2 POLR3A ZNF587B GFM2 NUDT15 WASL-DT
MGME1 MOGS PPP1R3F COPZ1 HSD11B1L H2AC25 RPAP1 SYNE1 FAAP24 VPS51 HIF1AN DDX47 ZNF579 KDM5B NEXN ENSG00000262879 ENSG00000227540 MICOS10 ZNF331 GPX8 LSM8 ENSG00000256206 PRDX1 EIF2B1 MCM3
CCND3 MCTS1 TOP2A H2BC11 COQ7 SYS1-DBNDD2 RAB40B P4HA1 ENSG00000281010 JOSD1 ENSG00000260729 SNX5 ZNF91 TTC33 ZMYM6 CIAPIN1 AC010271.2 TSC1 MIR5091 TRIB3 ZNF382 LOC105370532 LMNB1-DT ZNF146 ZSCAN9
MIR1915HG ITSN1 IPO7 LLPH-DT ZNF628 NDUFC2-KCTD14 MIR4479 TYW3 CYB5A SACM1L VARS2 LPXN MIR150 AL451085.1 MAD1L1 CYB561D1 SARNP HOXD11 GEMIN8 DAPK3 ZNF700 CLCN2 TATDN2 RAD51C ABCA7
PAMR1 METTL25B AC005759.1 AP3M2 LAMTOR5 DCP1A PPP3CB GSTO2 MED26 RBBP5 ENSG00000255432 MIR7-3 SNHG12 DLC1 ABCC5-AS1 ARK2N ENSG00000271741 SNORD58B PRDX5 MIR4799 RNF14 AP1G2 DOP1B SNORD26 DENND5B-AS1
H1-4 ENSG00000224505 ENSG00000272645 WDCP NEK8 ENSG00000230530 CAPZA2 ATG5 BCCIP LINC02236 SNORA57 FMN2 CD2AP ZCCHC9 ENSG00000278050 TSHZ2 ZNF430 RARS1 DNAJB9 AC013565.3 UBE2D2 ZNF329 PXT1 TIPIN ZNF256
XAB2 SRSF1 SNORD43 ARL4D RPS12 USP44 L2HGDH ZNF350 RPS15A UQCRFS1-DT MT-RNR1 AL008635.1 CEBPG ENSG00000267282 ENSG00000259609 EMC10 SEC24A BFAR COPS8-DT ACP2 ENSG00000262099 AFG1L RNF215 NALT1 POMP
TEX264 NEO1 ENSG00000224407 NDOR1 INTS6 COPE SNORD27 RAP2A DDX28 UNC79 RRP15 ENSG00000269921 OTULIN-DT AC015802.4 ARHGAP1 DHRS4-AS1 IGHMBP2 KCNAB2 ELSPBP1 RNVU1-4 CRBN NAIF1 BAZ2A ZNF17 SNORD49A
NFIA OTUB1 PIM2 MIR4999 DDX39B-AS1 SLC1A3 ENSG00000273015 AP001437.1 GATA3-AS1 RBM45 STAU2-AS1 TRMT112 ZBTB25 SGSM1 ENSG00000228737 IL4I1 JPT1 BAZ2B PDK2 BCORL1 CADM4 RAPGEF6 ZNF443 ZBTB35 RBBP7
TLR5 DRC3 MIR933 ING1 BPNT1 TCF3 CLASP1 POLDIP3 UIMC1 CABLES1 SMURF1 WDR74 CSTF3-DT ENSG00000249494 CHD2 AKT2 PARP3 CHMP2A MAPKBP1 ENSG00000255139 RUSF1 DUS2 CENPW ASH1L CDK1
ENSG00000279528 TMPO NUP205 LOC124900339 RPS17P6 ARL6IP6 CPNE8 AMZ2 TUBE1 UTP3 PPP1R37 MCC NUS1 CDNF MIR191 NOC4L TVP23B ECH1 SLFNL1 GRK4 DHX8 ENSG00000237980 RNVU1-27 NOTCH1 SLC18A1
LOC127814295 LOC124904522 SYDE2 ESF1 COG4 MT-TI OGFOD1 NFYB TJAP1 SNORD25 RPS5 KMT2A TAF3 MYLIP CHCT1 SNRNP27 PCNX3 MRPL1 PHIP ZSWIM8 POLR2J COX20 CCDC6 TMEM79 MCEE
ZNF432 CASZ1 RAD51AP1 ZNF526 NOP2 HNRNPC SEMA3C ENSG00000234509 NBPF1 AC023509.3 AP000692.2 ASB1 AP000769.2 RNF43 SCDAL LAMTOR3 FUS FAM133B H2AC11 ATG4C SIRT4 HNRNPAB VPS50 AP001267.2 RECQL5
ENSG00000213204 C10orf95-AS1 SNHG3 ENSG00000280893 ATP8B1-AS1 ZDHHC7 SNORA21 IFT27 MRPS7 ZNF678 RSBN1 ENSG00000268133 RN7SK EFCAB6 LINC01275 HEXA-AS1 SLFN11 AC243585.2 ENSG00000247324 PKNOX1 TFPT UBE2C EIF2AK3 BKGD LSP1
ZBTB40 KIF20A ZNF529-AS1 SLC24A1 GATA3 ENSG00000251131 ZNF687 ATAD3B MIR301B ATP2C1 NUP50-DT HSP90AB1 PCCA TOB1 AC103724.3 TSC22D4 DDX3X SLC39A3 AC011445.2 INO80E ENSG00000230021 ARMH4 LOC646012 APAF1 FAM162A
LARS2 FUBP3 PAFAH2 THOC1 POLR3B DRG1 SPNS1 SRCAP TCF12 BUB1B TLL2 PSMF1 KANSL3 MT-ND1 DFFA TUBA1C ENSG00000276784 AL109811.4 ENSG00000280161 SRSF10 TM2D1 MYH10 ATP23 MEMO1 HSP90AA1
ZNF577 HOXC5 ENSG00000273269 MTRR TECPR2 CALM2 PRMT7 TRAPPC13 AC245014.1 POLA1 ZNF213-AS1 SQSTM1 SHKBP1 MAPK14 EVA1C POLR3D RNPS1 ST3GAL3 PRKAB1-AS1 GLG1 SLC16A11 MED29 POMT2 DMKN ID2
RPS8 AC124276.1 ENSG00000260742 XRCC2 KDM8 MEPCE USP3 LNPEP NOP9 TENT2 PPP4R3A SRGAP2C SLC35A1 ENSG00000227775 TNS2-AS1 CDC37L1 GTF2H4 PWWP2A KATNB1 NUP98 WASL R3HCC1 HELQ DEDD2 SAR1B
UBE2S UFM1 CCDC77 AC003991.1 MYCBP2-AS1 RSRP1 HSPD1 HSPE1 NDUFAF8 TTBK2 CDK5RAP1 H2AZ2-DT HEBP1 CDK7 ENSG00000227036 HLCS-AS1 PIM1 TNRC6B SNRNP200 SETD3 LIAS KAT6B ADRA1A AL031432.3 H2BC6
THUMPD1 SNX2 MRPL16 MIPEPP3 ENSG00000263809 AC113398.2 RPL12 FANCD2 ATF2 CCDC97 AMBRA1 MCAT KDSR JMJD1C SNHG19 SLC35A3 RTKN METTL25 AP001619.1 TIMM22 MTF2 PDE4A NASP PRRT1 SLC41A3-AS1
RNF185 UBAP2 ENSG00000267552 ZNF569 SRRD JAGN1 TRIM41 IVD MIR548AL CTPS1 TMEM161A LGI4 TAF13 MDH2 MARK1 KCTD5 AARSD1 ENSG00000259943 MRPL3 MTMR2 CNIH4 MRPL53 ENSG00000269968 SNHG32 KHDC4
MIR615 SERTAD1 ENSG00000249112 ENSG00000274259 KCTD21-AS1 ZNRF3 AC134043.2 ANO6 WNT5A SAMM50 NOP16 FBXO36 VTRNA1-3 AC068724.1 ACTMAP TGILR PLEKHA8P1 WBP1 RPL37A DRC2 ERBB2 GCLC AKAP1 C2CD5 SELENOK
AC079305.1 PNRC2 XPO5 ZNF764 TBX18 ENSG00000163156 AC008572.1 ENSG00000198948 GCH1 B3GALNT2 ATXN7L1 KCNJ10 STAM-DT ENSG00000264920 GORASP2 IER5 ZFAS1 SLC25A21 MIR3928 NGDN SNORD60 MPND MPHOSPH8 NEU1 H3C9P
GPN3 IKZF4 RN7SL521P SEC22B ZCCHC4 HTR5A PPP5D1P ENSA LINC00933 ENSG00000232298 THAP3 NAP1L1 RNVU1-3 PNPLA8 ENSG00000257355 GOLGA3 ITGB1-DT ZNF143-AS1 SUOX TNKS KAT6A ELOVL1 TOP3B ZC3H15 RANBP2
MRPS24 B4GALT5 NKAPP1 DCAF8-DT TRA2B YBX1 ATXN2 RPAP2 HOXA10 WARS2-AS1 SS18 IL15RA LAS1L RPL13 SRGAP2 DDX51 GATAD2A MRPS21 TJP3 PRPF8 MAML1 PPP6R3 ENSG00000248278 MTO1 SLC25A53
SRF ENSG00000258017 YKT6 EOLA1 MLLT10 AL049780.2 TSG101 AFTPH TEPSIN AMN1-AS1 SRPRA RRN3 APTX PSMA3-AS1 LRRC46 TAF1D MIX23 MIRLET7IHG MGAT4B H2AZ1 MED23 RAB18 ENSG00000267314 PDE4D PRKAG1
DDX1 PRR11 ASB7 ENSG00000257808 TXN2 TMEM230 LIN37 ZNF691-DT CCNK CDH3-AS1 HSD17B8 EIF2D LRCH4 PIP4K2B STT3A-AS1 RPUSD2 MKNK1 LARP4 KIAA1586 TMEM248 INTS6L-AS1 NOP10 GMDS TVP23C ADNP
SART3 ZNF18 PRPF19 WDR11-DT TTC17 ENSG00000258101 AATF ZNF833P FAM43A ZSCAN16 CLIC4 ENSG00000223745 SNRPF-DT ENSG00000275038 ENSG00000245904 TUBA3FP MAD2L1BP ORMDL2 PRPF4 AP4M1 AC020765.2 MIGA2 KDELR1 TTC32 OSBPL9
STMN3 ATP2B1 PIGK CAMLG HLA-DPB1 HSDL2 NDEL1 ITPR2 EIF3G MSMO1 PLPP3 LINC01775 ENSG00000267179 C10orf143 MAN1C1 RBM5 NUP214 KCTD10 MIR4482 WEE2-AS1 RTEL1-TNFRSF6B PDE6D CATSPERG TBC1D22B BBS1
PALB2 CHCHD6 CENPU IK WDR11 SLC27A5 AC124067.1 ENSG00000228327 OMA1 RPS6 PRRG2 CYCS TRAFD1 ENSG00000248587 RO60 RANGRF LINC01844 CISD2 CCDC183 RNF220 METTL9 ENSG00000206828 KCNIP2 RPL26 SCRIB
CNOT8 CCBE1 CDC26 SLC35B1 ATP13A4 AC008738.1 UGP2 SLC25A23 METTL18 AC130343.2 PSMD3 CENPQ OTULIN TFE3 MAZ SRP9 ZBED5-AS1 GTF3C3 EIF4A3 LRP4-AS1 C6orf62 KIF23 ZNF354A CCNC PLEKHM3
NEMF SNORD104 ENSG00000245322 TEDC1 ENSG00000268750 ENSG00000251003 AC074044.1 AC242426.2 SLC25A42 HOXA3 MRM1 ZNF776 DLST ASTN2 SUMO2 RPL28 TARS1 DYRK1B CTDNEP1 ISOC2 ALDH1A2 RBM28 PPP1R3D LMBR1L PGGT1B
ENSG00000263963 MAP3K10 MEF2C-AS2 DDA1 EXOSC9 Y_RNA GPAM SCAMP3 CREBZF SLC9A1 INHBE CHPF OAZ3 NRG4 PBX3 H1-2 WNK3 CHST11 LTV1 GTF3C6 KCTD20 CKAP5 PPP3CB-AS1 ALG10 MCL1
SYS1 ENSG00000256861 AC084809.1 PPIH ZSWIM3 POLR1HASP EPM2AIP1 ENSG00000249572 SSB TSR1 TXLNA MORF4L1 SHARPIN MRPL30 ZNF581 DUSP6 PDCD6 ATF5 CBX5 ENSG00000272086 ZSCAN32 YIPF6 ZFP91 IMPA1 PDE11A
ZNF891 ADAP2 ZNF398 HNRNPL MRPS35 ZFAND3 SCAND3-AS1 SH3RF2 NFE2L2 AMD1 ITPRID2 SLC35B4 MICOS10-DT CSKMT TSPAN12 TMED5 MRFAP1 ANP32A HNRNPH1 CABIN1 NF2 ZNF225 DTNA ZNF547 PRKG1-AS1
FYN ENSG00000225969 SYCP2L SF3B6 RUMY2 DLL3 TOB1-AS1 ARL5B ZNF555 PON2 MKLN1 NDUFS7 NFYC HOXB3 MRPL20-AS1 EWSAT1 MTUS1 COMMD4 AC022098.4 ASPHD1 DOP1A BRINP2 TRUB2 YIPF2 EFCAB6-DT
LMCD1 TMEM183A MIR3153 HAGH SNAI1 CDR2 PSMB4 CALR SPEN EEF1A1P23 AC024267.6 WDHD1 BRMS1L AMN1 GGA3 ZNF490 KIF1B CHMP7 ENSG00000200084 LRRC40 RNF216 PDXDC1 LIN52 TCF19 MIR3143
COA6 FASTKD3 RFFL ATP2B4 SAV1 APOLD1 BPHL RPS3A IRS4 XPNPEP1 AKR1B1 LRRC57 RRP9 EID1 SKA2 NMNAT1 PIPOX NCBP2 TCTN1 AC114956.1 PCGF3-AS1 AL592431.1 MARCHF7 VEZF1 MRPL21
NLE1 PRAF2 KRR1 PELP1-DT PPIL3 LOC124905134 MARVELD1 RBM42 NDUFAF5 MEF2C UQCRC2 HNRNPD GTF2I MRPL18 RAB11B SCAF11 DDIT4-AS1 MIPEP TDG CTSC SACK1E RIC8B REV3L CCHCR1 PGK1
LACTB ENSG00000260669 MIR4512 UCKL1 USP54 RPS4X FKBP14 SGSM2 AC242426.3 HIF1A IRF9 ZNF485 ENSG00000258325 PTCD1 ENSG00000214796 ZCWPW1 PLAUR FAM229B LINC00467 ATF7 ENSG00000255992 TACC1 ENC1 INTS12 LOC105274304
OIP5 ENSG00000255508 CNBD2 WHAMM DAB1 FAM76B ENSG00000280426 ZC3H6 SNHG21 INO80B-WBP1 AC002310.4 KCNC3 ASF1A SKA1 AC114956.3 NUF2 ZNF629 BPGM PHPT1 UBL7 USP32 NCOA7 YBX3 PABIR1 ABCA15P
ENSG00000237863 ENSG00000240050 PRMT5-DT ACIN1 DCTN4 LOXL1-AS1 ZNFX1 FUCA1 MXRA7 C10orf67 MBD5 RNF225 MIS12 ENSG00000278993 SCAND3 DNM3 DNAJC18 PFKFB3-AS1 CORO1C ANO8 AD000671.3 SHPRH ACOX3 HOXB-AS3 ENSG00000254762
BAG6 GLA HOMER2 TNPO3 SHLD3 RCOR3 ENSG00000271119 ENSG00000267001 ENSG00000281311 MPHOSPH10 LINC00910 RPS10 CYB5R4 PGD RPL29 PTK6 SUPT7L FIZ1 TIGD6 CCDC25 BCL9L ALDOA TRIP4 OXNAD1 HEXIM1
ZNF248 ENSG00000269307 MFSD11 FRMD4B FBXL20 AHSA1 SNORD46 AL031665.2 RPS6KA1 KCTD9 AC013394.1 BRF2 GPR107 MDP1 RRP8 SIX5 ASXL1 ZNF616 PSMG4 NSL1 SFPQ DCTN5 POLR3C CBR3-AS1 ENSG00000215156
KPNB1-DT SLC25A3 ZNF101 BUB3 GASK1A ZSCAN12 MMP24OS ENSG00000265818 CNEP1R1 ARPC3 SLC30A10 H3C1 PXMP4 ARL15 ZNF724 CCDC91 ENSG00000258446 SP1 ENSG00000237054 HLA-A RPL41 FAF1 GEMIN6 ICE1 LINC01569
AKAP3 SNORD101 MIA3 RINT1 ENSG00000270673 THAP7 GALK2 NR2F1 MYO9A PRKRIP1 MCM10 LINC00466 STPG1 HOOK2 ZNF585A AKAP8 KCNK1 POM121C MAP3K3 HMGN4 ENSG00000277460 TRIM59 LDHA CCNL2 SDHAF3
ENSG00000265008 MCM6 HDGFL2 AP2B1 RERE USP53 GALNTL5 PLAC8 DDX59 COPA NR2C1 DGAT1 ENSG00000228144 NARF-AS2 ZNF250 HIRA AC012313.9 PPIE TRMT5 NAT9 RPLP1 TADA2A ELP3 AK2 ENSG00000229388
ENSG00000154874 ZNF791 PRSS23 COX16 STYK1 ARHGAP5 RAD23A MIR4710 AC098934.4 FZD1 PEX6 KDM3B MON1B SLC2A1-DT FAM228B MTFR1L C10orf88 SNAI3-AS1 TRMT44 HTR3A CLASP2 NUDT21 UBQLN4 ADAMTS19 AL360181.4
HNRNPR MIEF2 TRAF3IP2-AS1 TLE4 LMBRD2 RNF187 SLC35A2 EPCIP-AS1 NOL9 LINC02044 POC5 HINT3 PTPN23-DT GABPB2 ENSG00000245958 ENSG00000276991 KXD1 IGFLR1 OPA1 SH3GLB1 TCP1 ECD NCBP2AS2 SEC31A ZNF92
BLOC1S1 DDX41 TCF4 MCM4 SRFBP1 OGT KIF23-AS1 LRIG3 ENSG00000279306 RFC3 NREP FBXW9 MIR4727 MITD1 RPL11 P2RX2 DHX40 PAF1 SNAP47 IPO4 CREB5 ENSG00000167807 ENSG00000272677 NFATC2IP KHNYN
ENSG00000255073 RNF138 LRIG3-DT UQCC6 DDX19A-DT PPP6R1 JPX WDR4 ENSG00000260735 EAPP LOC100652758 USPL1 CDR2-DT MAPKAPK5 TEFM H4C16 ANKFY1 ENPP5 RPN1 CAPN14 FAM135A ATAD5 LAMTOR4 KCTD2 SMARCC2
MTMR12 ZNF79 DNAJB14 ENSG00000235647 COPS7A SORBS3 SEC22C ENSG00000267188 SNHG25 DCP1B RND2 ARHGEF19 TMEM186 ENSG00000270982 AL049651.2 MICU1 FLAD1 INTS2 GLI3 AC005342.1 PACSIN2 TNFRSF13C MRPL28 PGP SNORA50C
GATC ENSG00000272523 HSPA5 SLC33A1 C5orf24 RBM22 AL020996.1 PARK7 RPL37 NIF3L1 SLC25A35 HSPA14 ZKSCAN1 CCDC169-SOHLH2 PRDX2 ENSG00000229766 GPHN VSTM2L PHF8 IDE ENSG00000258677 ENSG00000278982 MIRLET7I PES1 SDHAP3
PSMD1 CDC37L1-DT NSUN6 SNRNP25 LOC124901405 FKBP5 ANGEL2 CNIH3 ENSG00000267740 TARDBP RCCD1 AC073896.4 GOLGA5 MCCC2 WDR89 WDR5 KCNJ4 EPN1 AL583722.2 AC073842.2 DPH1 MPP7 AL162595.2 MDM2 EXOC2
FBXL5 CENPP ENSG00000197912 ZNF227 PISD HAUS1 SLC25A51 EIF2B2 AL138966.2 NCAM1-AS2 NOL8 JMJD4 VCP ACVR1 VPS72 DNAJC28 SPRYD4 ORC1 NANOS1 PPIG FAM204A KRABD5 VCF2 CCNDBP1 STK17B
ENSG00000158169 AC096649.1 ZNF23 ZNF684 NUTM1 NDUFB1 AC048341.2 FAM174A CDIP1 ADSS2 MIR4716 STXBP4 CHEK2 PA2G4 MED4 CEP120 KRT18P12 AL157813.1 VPS26A PRPF6 DHRS1 TRAPPC2B AAMP SLU7 AC245014.3
MAPK4 CDKN2D ANP32E UBA52 CREBRF LIN9 WDR70 PPP1R9A BTG1 SNHG11 ARID2 ZBTB38 PARN EIF2AK3-DT PIGC TACO1 FAM131A C1QBP TFAM MKRN2 ENSG00000188280 MRPS18B EHD1 MRRF ENSG00000246250
DEPDC1B GDAP2 MRPS16 ZNF649-AS1 NKIRAS2 NSRP1 ENSG00000250299 PC CAP2 DNAJC2 KAT7 ALDH7A1 IFT140 TPT1 TMEM267 CPSF2 HMGCL SNHG17 SHC4 MKI67 TNPO2 E2F6 AC025437.5 RANGAP1 ZNF830
CPOX TRMT10A RRP1B METTL22 UNKL ENSG00000268870 SNRNP48 ZNF205 TRIM59-IFT80 SNORA13 EIF3F VIPAS39 NUP93 CRYZ ACACA HSD3B7 NCSTN EED SPEF2 UBXN1 LIMA1 API5 VPS26C ENSG00000215154 PPP1R8
ACBD4 EPHA4 COQ5 LDB3 ACTR3 AC104506.1 AC010504.1 ADAMTS1 ANKRA2 PLEKHA8 HUS1 UBE2Q2P1 TBC1D19 SLC38A12 CFAP20 SSBP2 FBXO27 MIR616 GBA1 RPUSD3 ZSWIM4 ENSG00000204860 RIBC1 NUP43 TRAF2
SNHG8 AC051649.1 APH1A KLHL22 RNU4-2 STAT3 ZNF790 CAPS2 ZNF184 NCOA4 ZNF33B VCF1 RLF APC ENSG00000225506 MPHOSPH9 ERMARD H3-3B LINC01780 NARF POLR2H LRPPRC CWC27 OTUB2 ENSG00000203497
LGALS3BP NADK2 AP2S1 C14orf93 CEP85 HCP5 SNX12 ENSG00000254732 ZNF385A ENSG00000253244 ENSG00000228288 NORAD KPNA2 ICE2 SAR1A ENSG00000250629 IFT52 KDM4B GUCD1 STAT2 SLC17A5 TMEM242 MIR1273C TRIM37 PRMT5
YEATS4 MKLN1-AS UCHL1-DT ENSG00000273025 HIKESHI SUV39H1 STRA6 VMAC RBPMS ZBTB9 ZNF391 LINC01586 CCDC30 PRANCR INPP5B PHKG2 AP3S1 DICER1-AS1 AC145207.2 IST1 MRPL2 RAP1GDS1 MLH1 MYL11 HS3ST3B1
HAX1 AL049648.1 ENSG00000139323 ABHD8 KIF14 SOCS2 STAP2 UBE2D3 STIP1 BNIP1 EXTL2 ZNF384 SNHG10 ANKRD54 ABHD16A ENSG00000261348 SRSF5 CYSTM1 SPOP SCARNA2 TMEM203 DROSHA SVIL MTARC1 WDR83
YARS1 UCHL1 KIAA0319L HMGXB4 ITFG2-AS1 STX18-AS1 AC239800.2 ZNF213 CTNNB1 FAM117A KDM5A LINC02709 TUT1 EMC3 MCOLN1 MTNAP1 BRPF3 DSE CHD8 RHOBTB3 HSF2BP STX16-NPEPL1 ZNF574 EDC3 GIN1
ISLR2 DCAF8 RAB4B URI1 PSMC2 CCDC174 MED18 RPL36A INTS7 PKM ATP5PD ARL6IP5 ARHGEF1 MAGI1 MGRN1 EMC4 BIVM ENSG00000178636 PSPH CD55 TMEM18 TBPL1 RNF6 MRPL9 USP11
MIR4674 GMNN MIR4754 RAB11B-AS1 EMG1 DLL4 SPTLC2 PFKFB2 TEX14 NACA ENSG00000270136 FAF2 WARS1 AP2A1 TUT7 RNU5E-6P PMEL GSTA4 LAMTOR2 RBM27 NDUFS3 MBD1 PNRC1 NKAP NUP107
CFAP43 RFWD3 GUK1 XIST FYRD1 AC022146.2 SGF29 ENSG00000255234 DGUOK UQCC5 MDC1 ADPRHL1 MAP3K7 TOMM40L NEGR1 SHCBP1 LOC101928782 SLC35E3 TTC23L NEAT1 U2SURP-AS1 STAM ADRM1 SPRY4 AL391095.3
PXN-AS1 CDC6 LITAF ENSG00000196826 ENSG00000226580 TMEM101 PPT2-EGFL8 SNORD84 IFT22 AC005332.1 AP3B1 PHF1 MRPS30 PMVK SLC39A11 TXNDC9 AC010997.5 INAFM1 PGAM1P5 SKIDA1 ZNF580 FEM1B NUAK1 KIF15 RPS10-NUDT3
SNORD1C AC009961.1 FAM13C HEXIM2 SNX11 CSTF2T ENSG00000283590 ITGB8 ZNF747-DT LINC01116 CDC42SE1 EXD2 GRHL3 ARHGAP28 ZNF557 ENSG00000279879 ENSG00000224157 H2BC5 INTS6L ENSG00000227110 EXOSC1 CD151 EVA1B PI4KB CNOT1
ANKRD17 NDUFV3 COQ9 SNHG29 AC010632.1 LINC01535 PPP1R10 RAD50 P2RX6 BTG2 CCDC43 UBE2A CSDE1 AL137856.1 DCAF4 DNTTIP2 ENSG00000259522 CDCA2 SNORD50B CLPB AC073389.1 UROS RICTOR PNN ACTN1
CKMT2-AS1 GTF2B ENSG00000239969 ENSG00000234775 PIP4K2C ECE1 SSU72 MRPS15 FAAH MXD1 GRB2 CCDC59 DNAJB1 ZNF34 RNU7-27P TAFA2 FAT3 ENSG00000144785 TMBIM4 ENSG00000119812 VPS36 SLC2A1 COQ10B WDR36 RFXANK
VIRMA-DT OGG1 INTS6-AS1 ZC3H10 LENG1 RPF2 FNDC3A VTA1 AC009133.4 FZD8 RN7SL832P ANKRD13C-DT PRR36 LDAH ZNF625 BRAF GDF5 TIAM1 VARS1 ODF2L DYNC2I1 CKAP2 NME1 CCND1 PROSER3
RPL27 PPP2R5E ZKSCAN8 GSTZ1 TBC1D4 ZNF570
